hexosyltransferase activity
Gallus gallus, Gene Ontology annotations

Catalysis of the transfer of a hexosyl group from one compound (donor) to another (acceptor).

Identifier: GO:0016758
Synonyms: transferase activity, transferring hexosyl groups
Parent terms: is a glycosyltransferase activity
Child terms with annotated genes: mannosyltransferase activity (21); 1,4-alpha-glucan branching enzyme activity (1); 4-alpha-glucanotransferase activity (1); oligosaccharyl transferase activity (2); 1,4-alpha-oligoglucan phosphorylase activity (3); acetylglucosaminyltransferase activity (40); acetylgalactosaminyltransferase activity (25); galactosyltransferase activity (19); fucosyltransferase activity (9); peptidoglycan glycosyltransferase activity (1); glucuronosyltransferase activity (16); glucosyltransferase activity (16); hyaluronan synthase activity (2)
Aspect: molecular function
Evidence codes: IEA electronic annotation; ISS sequence or structural similarity

Genes annotated directly (1):
- LARGE1 (LARGE xylosyl- and glucuronyltransferase 1): enables, IEA; ISS

Genes annotated directly: enables, IEA (24):
A0A8V0X4M5, B3GNT10, B3GALT5, B3GALT6, B3GALT1, B3GNT7, B3GALNT2, B3GNT5, ALG8, ALG6, A0A8V0X6H6, A0A1L1RT72, B3GNT2, A4GALT, FUT8, B3GALNT1, B3GNT3, B3GALT2, B3GNT9, A0A8V0X6I2, GBGT1, B3GNT4, A0A8V0X2F7, A4GNT

Further genes annotated to more specific terms (127):
- A0A1D5P9Q8
- A0A8V1A1P7
- AGL (amylo-alpha-1, 6-glucosidase, 4-alpha-glucanotransferase)
- ALG1 (ALG1, chitobiosyldiphosphodolichol beta-mannosyltransferase)
- ALG10 (ALG10, alpha-1,2-glucosyltransferase)
- ALG11 (ALG11, alpha-1,2-mannosyltransferase)
- ALG12 (ALG12, alpha-1,6-mannosyltransferase)
- ALG13 (ALG13, UDP-N-acetylglucosaminyltransferase subunit)
- ALG2 (ALG2, alpha-1,3/1,6-mannosyltransferase)
- ALG5 (ALG5 dolichyl-phosphate beta-glucosyltransferase)
- ALG9 (ALG9, alpha-1,2-mannosyltransferase)
- B3GAT1 (beta-1,3-glucuronyltransferase 1)
- B3GAT1L (beta-1,3-glucuronyltransferase 1 like)
- B3GAT3 (beta-1,3-glucuronyltransferase 3)
- B3GLCT (beta 3-glucosyltransferase)
- B4GALNT3 (beta-1,4-N-acetyl-galactosaminyltransferase 3)
- B4GALNT4 (beta-1,4-N-acetyl-galactosaminyltransferase 4)
- B4GALT1 (beta-1,4-galactosyltransferase 1)
- B4GALT2 (beta-1,4-galactosyltransferase 2)
- B4GALT3 (beta-1,4-galactosyltransferase 3)
- B4GALT4 (beta-1,4-galactosyltransferase 4)
- B4GALT5 (beta-1,4-galactosyltransferase 5)
- B4GALT6 (beta-1,4-galactosyltransferase 6)
- B4GALT7 (beta-1,4-galactosyltransferase 7)
- B4GALTL (beta-1,4-galactosyltransferase like)
- C1GALT1 (core 1 synthase, glycoprotein-N-acetylgalactosamine 3-beta-galactosyltransferase 1)
- CHPF (chondroitin polymerizing factor)
- CHPF2 (chondroitin polymerizing factor 2)
- CHSY1 (chondroitin sulfate synthase 1)
- CHSY3 (chondroitin sulfate synthase 3)
- COLGALT1 (collagen beta(1-O)galactosyltransferase 1)
- COLGALT2 (collagen beta(1-O)galactosyltransferase 2)
- CSGALNACT1 (chondroitin sulfate N-acetylgalactosaminyltransferase 1)
- CSGALNACT2 (chondroitin sulfate N-acetylgalactosaminyltransferase 2)
- DPM1 (dolichyl-phosphate mannosyltransferase subunit 1, catalytic)
- DPY19L1 (dpy-19 like 1)
- DPY19L3 (dpy-19 like 3 (C. elegans))
- DPY19L4 (dpy-19 like 4 (C. elegans))
- EOGT (EGF domain specific O-linked N-acetylglucosamine transferase)
- EXT1 (exostosin glycosyltransferase 1)
- EXT2 (exostosin glycosyltransferase 2)
- EXTL1 (exostosin like glycosyltransferase 1)
- EXTL2 (exostosin like glycosyltransferase 2)
- EXTL3 (exostosin like glycosyltransferase 3)
- FUT10 (fucosyltransferase 10)
- FUT11 (fucosyltransferase 11)
- FUT4 (fucosyltransferase 4)
- FUT6 (fucosyltransferase 6)
- FUT7 (fucosyltransferase 7)
- FUT9 (fucosyltransferase 9)
- GALNT1 (polypeptide N-acetylgalactosaminyltransferase 1)
- GALNT10 (polypeptide N-acetylgalactosaminyltransferase 10)
- GALNT11 (polypeptide N-acetylgalactosaminyltransferase 11)
- GALNT12 (polypeptide N-acetylgalactosaminyltransferase 12)
- GALNT13 (polypeptide N-acetylgalactosaminyltransferase 13)
- GALNT14 (polypeptide N-acetylgalactosaminyltransferase 14)
- GALNT15 (polypeptide N-acetylgalactosaminyltransferase 15)
- GALNT16 (polypeptide N-acetylgalactosaminyltransferase 16)
- GALNT2 (polypeptide N-acetylgalactosaminyltransferase 2)
- GALNT3 (polypeptide N-acetylgalactosaminyltransferase 3)
- GALNT6 (polypeptide N-acetylgalactosaminyltransferase 6)
- GALNT7 (polypeptide N-acetylgalactosaminyltransferase 7)
- GALNT9 (polypeptide N-acetylgalactosaminyltransferase 9)
- GALNTL6 (polypeptide N-acetylgalactosaminyltransferase-like 6)
- GBA2 (glucosylceramidase beta 2)
- GBE1 (1,4-alpha-glucan branching enzyme 1)
- GCNT1 (glucosaminyl (N-acetyl) transferase 1)
- GCNT2 (glucosaminyl (N-acetyl) transferase 2)
- GCNT4 (glucosaminyl (N-acetyl) transferase 4, core 2)
- GCNT7 (glucosaminyl (N-acetyl) transferase family member 7)
- GTDC1 (glycosyltransferase like domain containing 1)
- GYG1 (glycogenin 1)
- GYG2 (glycogenin 2)
- GYS2 (glycogen synthase 2)
- HAS2 (hyaluronan synthase 2)
- HAS3 (hyaluronan synthase 3)
- HEXA (hexosaminidase subunit alpha)
- HEXB (hexosaminidase subunit beta)
- KDELC1 (KDEL motif containing 1)
- KDELC2 (KDEL motif containing 2)
- LARGE2 (LARGE xylosyl- and glucuronyltransferase 2)
- LFNG (LFNG O-fucosylpeptide 3-beta-N-acetylglucosaminyltransferase)
- LOC107050229 (glucosylceramidase-like)
- LOC121109235 (thymidine phosphorylase)
- MFNG (MFNG O-fucosylpeptide 3-beta-N-acetylglucosaminyltransferase)
- MGAT2 (alpha-1,6-mannosyl-glycoprotein 2-beta-N-acetylglucosaminyltransferase)
- MGAT3 (beta-1,4-mannosyl-glycoprotein 4-beta-N-acetylglucosaminyltransferase)
- MGAT4A (alpha-1,3-mannosyl-glycoprotein 4-beta-N-acetylglucosaminyltransferase A)
- MGAT4B (alpha-1,3-mannosyl-glycoprotein 4-beta-N-acetylglucosaminyltransferase B)
- MGAT4C (MGAT4 family member C)
- MGAT4D (alpha-1,3-mannosyl-glycoprotein 4-beta-N-acetylglucosaminyltransferase D)
- MGAT4F (alpha-1,3-mannosyl-glycoprotein 4-beta-N-acetylglucosaminyltransferase F)
- MGAT5 (alpha-1,6-mannosylglycoprotein 6-beta-N-acetylglucosaminyltransferase)
- MGAT5B (alpha-1,6-mannosylglycoprotein 6-beta-N-acetylglucosaminyltransferase B)
- OGT (O-linked N-acetylglucosamine (GlcNAc) transferase)
- PIGA (phosphatidylinositol glycan anchor biosynthesis class A)
- PIGB (phosphatidylinositol glycan anchor biosynthesis class B)
- PIGM (phosphatidylinositol glycan anchor biosynthesis class M)
- PIGP (phosphatidylinositol glycan anchor biosynthesis class P)
- PIGV (phosphatidylinositol glycan anchor biosynthesis class V)
- PIGY (phosphatidylinositol glycan anchor biosynthesis class Y)
- PIGZ (phosphatidylinositol glycan anchor biosynthesis class Z)
- POFUT1 (protein O-fucosyltransferase 1)
- POFUT2 (protein O-fucosyltransferase 2)
- POGLUT1 (protein O-glucosyltransferase 1)
- POMGNT1 (protein O-linked mannose N-acetylglucosaminyltransferase 1 (beta 1,2-))
- POMGNT2 (protein O-linked mannose N-acetylglucosaminyltransferase 2 (beta 1,4-))
- POMT1 (protein O-mannosyltransferase 1)
- POMT2 (protein O-mannosyltransferase 2)
- PYGB (phosphorylase, glycogen; brain)
- PYGL (phosphorylase, glycogen, liver)
- RFNG (RFNG O-fucosylpeptide 3-beta-N-acetylglucosaminyltransferase)
- STT3A (STT3A, catalytic subunit of the oligosaccharyltransferase complex)
- STT3B (STT3B, catalytic subunit of the oligosaccharyltransferase complex)
- TMEM260 (transmembrane protein 260)
- TMTC1 (transmembrane and tetratricopeptide repeat containing 1)
- TMTC2 (transmembrane and tetratricopeptide repeat containing 2)
- TMTC3 (transmembrane and tetratricopeptide repeat containing 3)
- TMTC4 (transmembrane and tetratricopeptide repeat containing 4)
- UGCG (UDP-glucose ceramide glucosyltransferase)
- UGGT1 (UDP-glucose glycoprotein glucosyltransferase 1)
- UGGT2 (UDP-glucose glycoprotein glucosyltransferase 2)
- UGT1A1 (UDP glucuronosyltransferase family 1 member A1)
- UGT2A1 (UDP glucuronosyltransferase 2 family, polypeptide A1, complex locus)
- UGT8 (UDP glycosyltransferase 8)
- UGT8L (UDP glycosyltransferase 8 like)
- WBSCR17 (Williams-Beuren syndrome chromosome region 17)
